# Axon guidance mediated by Slit/Robo

Organism: Homo sapiens
Source: Harmonizome dataset PANTHER Pathways
Set type: pathway
Association: protein-pathway associations from curated pathways
Measurement: association by literature curation

Genes (18):
CDC42, ROBO1, RHOC, NTN4, DCC, CXCR4, SRGAP1, RAC2, CXCL12, NTNG2, SLIT1, SLIT3, NTN1, SLIT2, NTNG1, NTN3, ABL1, RAC1

Link: http://www.pantherdb.org/pathway/pathDetail.do?clsAccession=P00008
